# hsa-miR-141

Organism: Homo sapiens
Source: miRecords validated targets

Validated targets (13):
- BAP1 (BRCA1 associated deubiquitinase 1): PMID 20005803
- CLOCK (clock circadian regulator): PMID 15131085
- ELMO2 (engulfment and cell motility 2): PMID 20005803
- ERBIN (erbb2 interacting protein): PMID 20005803
- GEMIN2 (gem nuclear organelle associated protein 2): PMID 19830559
- JAG1 (jagged canonical Notch ligand 1): PMID 21224847
- KLHL20 (kelch like family member 20): PMID 20005803
- MAP2K4 (mitogen-activated protein kinase kinase 4): PMID 19861690
- PTPRD (protein tyrosine phosphatase receptor type D): PMID 20005803
- TGFB2 (transforming growth factor beta 2): PMID 18483486
- WDR37 (WD repeat domain 37): PMID 20005803
- ZEB2 (zinc finger E-box binding homeobox 2): PMID 18925646
- ZFPM2 (zinc finger protein, FOG family member 2): PMID 20005803
